ectodermal dysplasia 15
Rattus norvegicus, Rat Genome Database disease ontology annotations

An ectodermal dysplasia characterized by onset in early childhood of hypotrichosis and absence of sweating except with extreme exercise that has material basis in homozygous or compound heterozygous mutation in the CST6 gene on chromosome 11q13.1.

Identifier: DOID:0111651
Synonyms: ECTD15; Ectodermal Dysplasia 15, Hypohidrotic/Hair Type
Parent terms: is a autosomal recessive disease; is a hypohidrotic ectodermal dysplasia
Evidence codes: ISO sequence orthology

Genes annotated directly (1):
- Cst6 (cystatin E/M): ISO from OMIM; ISO from ClinVar PMID:25741868
